# chemical compound accumulation: increased (2-amino-6,7-dimethyl-4-oxo-8-(1'-D-ribityl)-4,8-dihydropteridine)

Organism: Saccharomyces cerevisiae S288C
Source: Saccharomyces Genome Database phenotype annotations

Genes whose perturbation gives this phenotype (1):
- RIB2 (bifunctional DRAP deaminase/tRNA pseudouridine synthase RIB2): unspecified, classical genetics, The pyrimidine intermediate is labile. To identify the accumulated intermediate, it was condensed wi PMID:5456141

Parent terms: is a chemical compound accumulation: increased
